ethanol binding
Homo sapiens, Gene Ontology annotations

Binding to ethanol, CH(3)-CH(2)-OH.

Identifier: GO:0035276
Parent terms: is a anion binding; is a alcohol binding
Aspect: molecular function
Evidence codes: IDA direct assay; IEA electronic annotation

Genes annotated directly (2):
- ADH7 (alcohol dehydrogenase 7 (class IV), mu or sigma polypeptide): enables, IDA PMID:9228021
- PRKCE (protein kinase C epsilon): enables, IEA
